Gene set: phospholipid transport (GO:0015914)
Species: Saccharomyces cerevisiae
Database: YeastEnrichr library GO Biological Process 2018
Set type: genes annotated to a Gene Ontology biological process

Genes (25):
ANY1, CDC50, CSR1, DNF1, DNF2, DNF3, DRS2, KIN82, LEM3, MDM10, MDM12, MDM34, MDM35, MMM1, NEO1, PDR16, PDR17, RSB1, SAM37, SEC14, SFH5, UPS1, UPS2, UPS3, YNR048W
